# itch

Organism: Homo sapiens
Source: Harmonizome dataset GeneRIF Biological Term Annotations
Set type: biological term
Association: gene-biological term associations from literature-supported statements describing functions of genes
Measurement: association by literature curation

itchy E3 ubiquitin protein ligase. This gene encodes a member of the Nedd4 family of HECT domain E3 ubiquitin ligases. HECT domain E3 ubiquitin ligases transfer ubiquitin from E2 ubiquitin-conjugating enzymes to protein substrates, thus targeting specific proteins for lysosomal degradation. The encoded protein plays a role in multiple cellular processes including erythroid and lymphoid cell differentiation and the regulation of immune responses. Mutations in this gene are a cause of syndromic multisystem autoimmune disease. Alternatively spliced transcript variants encoding multiple isoforms have been observed for this gene. [provided by RefSeq, Mar 2012] (NCBI Entrez Gene Database, 83737)

Genes (41):
SNX9, LAPTM5, TRPV1, IL31RA, TNFAIP3, LATS1, MAPK8, ECE1, GBA1, SLC17A6, IL31, CRH, CFLAR, TRPV3, MIR106B, ARTN, RASSF5, PTCH1, MDM2, CALCA, ITCH, DVL2, POU5F1, NFE2, RNF11,
NDFIP2, NEDD4, TP53BP2, NEDD4L, TP73, USP9X, CBLB, TLR7, NUMB, NDFIP1, AMOT, TXNIP, YAP1, EDNRB, LITAF, FOXP3
